Transcription factor: ZNF565 (zinc finger protein 565)
Species: Homo sapiens
Database: ChEA3 tissue library, hematopoietic
Content: genes co-expressed with the factor in samples of this tissue

Co-expressed genes (300):
KRTAP5-3, RNF175, RPL22P18, KLHL10, ABC13-48559800H2.2, GRK6P1, AC010522.1, ZSCAN21, SPTLC1P5, RP11-678D18.1, RPSAP16, CTA-440B3.1, ECEL1P1, TCAF2P1, LIX1, TRIM77, OR11H7, OR13C2, FOXF1, CPB2, KRTAP5-9, NTF3, ZNF606, AC011998.4, OR2M2,
RP11-478B9.2, CCNE2, RP11-508N22.11, FNDC8, C1QTNF9B, RP11-134K13.2, RP11-73B2.6, VPS41, RPL23AP32, RP11-344N10.4, IL20, RPL23AP3, CADM2, CCNT2, COX15, TOMM34, CCNJL, PABPC1P10, RGS18, RP11-75A9.3, IQCJ, ZP1, RP11-301M17.2, RHBDF1, RPL36AP13,
TRIM9, GARNL3, EEF1E1-BLOC1S5, RPL23AP51, PKIA, RP11-134G8.2, TSPAN6, CNOT6, LYRM7, COG7, DOP1B, MYO9A, AC093716.1, AC005722.4, RP11-262M14.2, RNF26, RBM44, RP11-885B4.2, RPS3P6, CLGN, RP11-129B9.1, TEX56P, MED1, ENPP7P14, RP11-463H24.1,
DLGAP5, CACYBPP2, TYW1, TATDN1P1, MAP9, DYNLT3P2, MAP7D3, TDRD9, LRRTM2, PPIAP29, ZNF652, GTF2H2, ST6GALNAC2, SMIM19, EEF1AKMT1, AC090960.1, RP11-96O20.4, ASGR1, RP11-302F12.1, AGPAT5, TUT7, RP11-2H8.3, SYT15, RPL23AP11, NDUFAB1P1,
ANKRD40, AK6P1, GXYLT1, PIGHP1, ZNF75D, SLC60A1, RABIF, UBA6, RP11-6B6.3, EIF4A2P4, ZNF614, JAM2, IGHJ6, PPIHP1, CNIH4, RPS10P21, INTS8, METTL8, LDLRAD4, TMEM260, RP11-170L3.7, MRM3, TYW2, CEACAM16, LIN9,
INHCAP, CDC42P6, ARHGEF39, RAB6C, ADAM17, AC016716.1, TTBK2, RPL12P22, DENND1A, SPDYE4, SNRPCP2, TMEM167A, UXS1, AC005189.6, GAPDHP23, DCTN4, CA11, RP11-346C16.4, LZTS1, ANAPC13, APOOP4, TXNP2, TOR1AIP2, MEIG1, RP11-268I9.1,
STK38L, STARD3NL, MAGIX, RAB43P1, ERI2, HSD17B14, NDUFA5P12, CEBPZ, TPST2, KLF2P1, COPS4, RPL17P33, IL12A, HSD17B7, SAT1, AC009963.3, WFDC11, CIPC, PSMC1P10, COX20P1, RP13-210D15.8, LARS2, ZNF436, DDX43, MIDEAS,
POMGNT1, HEATR5B, AMPH, KSR2, RP11-216M21.1, PACRGL, GAPDHP14, PSMA5, NOS2P3, PYY, XRCC6P1, SRP72P1, PRPS2, RPL39P40, HTR1F, RP11-317B17.3, PTK2, DMGDH, TFAMP1, NSUN7, SNX5P1, GPR158, AC079776.4, PCF11, WNK4,
PHB1P21, ERCC3, PIBF1, HYPK, CERS5, SSUH2, CCDC186, BNIP3P37, MRPS9, LRRC70, AC000041.10, WDFY3, AKAP7, ZNF763, GTF2E1, CIBAR1, RP11-345P4.6, CCDC15, NDUFA5P11, RBMXP4, GOLGA6L7, NPIPB9, NPAS1, CDS2, RPL7P25,
RP1-179N16.3, ZNF197, CTD-2525I3.8, PSMA2P3, OPN1SW, HOXA10, XXBAC-B33L19.15, VDAC3, GLIPR1L1, ZNF101P2, LDAF1, MED12L, C11orf71, SEMA4G, RPS21P1, TRIM36, ING2, GPR171, KRTAP5-8, AC069257.6, TMEM14EP, RP11-544A12.5, APOO, AMY1C, PABIR1,
NDUFA5P1, B3GNT2, PLCE1, MITD1, C1QTNF9, TMEM255B, SGF29, RP11-404P21.8, HIF1A, IL6ST, SLC15A2, SLC15A5, CD99P1, RP11-528A10.2, ZNF812P, ENKUR, NSRP1P1, RP1-249H1.3, TMX3, ATP23, RPL23AP35, SLC9B1, CCDC83, UCK2, RP11-344L21.1,
ZFP1, SIN3A, CNTNAP5, GAPDHP73, TVP23A, SEL1L, HERC2P4, E2F8, PIGR, RNY4P13, RP11-269M20.1, PAIP2, REV3L, USP46, RP11-566K19.5, KRT18P59, RP11-452D2.2, MAD2L2, TANGO6, RP11-346D6.4, GJD4, RP11-277I20.3, PCM1, ETNK2, RPL7
